GO term: metal-dependent deubiquitinase activity
Species: Caenorhabditis elegans
Database: Gene Ontology annotations
Description: An metal-dependent isopeptidase activity that cleaves ubiquitin from a target protein to which it is conjugated.
Identifier: GO:0140492
Synonyms: metal-dependent ubiquitin-like hydrolase activity; metal-dependent ubiquitinyl-like hydrolase activity
Parent terms: is a metallopeptidase activity; is a deubiquitinase activity
Aspect: molecular function
Evidence codes: IBA biological aspect of ancestor

Genes annotated directly: enables, IBA (5):
- csn-5 (COP9 signalosome complex subunit 5)
- eif-3.F (Eukaryotic translation initiation factor 3 subunit F)
- eif-3.H (Eukaryotic translation initiation factor 3 subunit H)
- F37A4.5 (Mov34/MPN/PAD-1 family protein)
- rpn-11 (26S proteasome non-ATPase regulatory subunit 14)
